pyroptosis (GO:0070269)
Rattus norvegicus, miEAA, GO Annotations indirect mature

microRNAs (8):
- rno-miR-141-3p
- rno-miR-192-5p
- rno-miR-200a-3p
- rno-miR-200b-3p
- rno-miR-200c-3p
- rno-miR-215
- rno-miR-429
- rno-miR-9a-5p
